Organism: Homo sapiens
Source: Harmonizome dataset Reactome Pathways 2024
Set type: pathway
Association: protein-pathway associations from curated pathways
Measurement: association by literature curation

Genes (15):
APBB1IP, BCAR1, CRK, FGA, FGB, FGG, FN1, ITGA2B, ITGB3, PTK2, RAP1A, RAP1B, SRC, TLN1, VWF

Gene list: p130Cas linkage to MAPK signaling for integrins
Link: https://reactome.org/PathwayBrowser/#/R-HSA-372708
